Organism: Homo sapiens
Source: Harmonizome dataset DisGeNET Gene-Disease Associations
Set type: disease
Association: gene-disease associations curated from genetic association studies
Measurement: genetic association by data aggregation from genome-wide association and other genetic association studies

Genes (168):
ABCA4, ABCB4, ACAD8, ACTA2, ADCY3, AHR, ANKRD55, ANTXR2, ASAP2, ATG16L1, ATG5, ATXN2, BACH2, BANK1, BCL2L11, BSN, C17orf67, C1orf141, CARD9, CCBE1, CCDC88B, CCL5, CCR2, CCR5, CD226,
CD40, CD6, CDKAL1, CDKN2A, CEP43, CFTR, CIITA, CLEC16A, CMC1, CPEB4, CREM, CTNNB1, DAP, DCDC2, DCTN4, DDC, DENND1B, DNMT3A, ENTPD1, ERAP1, ERAP2, ERN1, ETS1, FAM177A1, FIBP,
FNDC3A, FOXP1, FUT2, GABPA, GAL3ST2, GATD3, GCKR, GLYAT, GNA12, GNGT2, GPBAR1, GPR35, GPT, HDAC7, HES1, HIF1A, HIPK1, HLA-DQB1, HLA-DRB1, HSPB3, ICAM1, IFIH1, IFNGR2, IL10, IL18R1,
IL19, IL1R1, IL2, IL23R, IL27, IL2RA, IL6R, INAVA, INPP5A, IRGM, ITGAL, JAZF1, KCNIP1, KEAP1, KIF12, KIR3DL1, KSR1, LOC102724023, LRRK2, MANBA, MGLL, MMEL1, MST1, MYRF, NDFIP1,
NEUROG3, NFATC1, NFE2L2, NFKB1, NOD2, NOS2, NOTCH1, NPEPPS, NR5A2, NXPE1, OSMR, PARK7, PKIG, PLAU, PPP2R3C, PRDM1, PRKCB, PRKCQ, PRKD2, PTPN2, PTPN22, PUS10, PYCARD, RAVER1, RDX,
RFX5, RFXANK, RFXAP, RIC8B, RMI2, RPS6KB1, SARNP, SBNO2, SETD1A, SGSM1, SH2B3, SIK2, SIRAL2, SKAP2, SLC39A11, SLC9A8, SMAD3, SP110, SP140, SPMIP7, STAT3, STK11, STS, TANGO6, TCF4,
THADA, TLR4, TMEM258, TNFAIP3, TNFRSF14, TNFRSF1A, TNFRSF6B, TNFSF10, TNIP1, TSPAN14, TYK2, UBASH3A, UBE2L3, UQCR10, ZMIZ1, ZNF365, ZNF831, ZPBP2

Gene list: Cholangitis, Sclerosing
Link: https://www.disgenet.org/browser/0/1/0/C0008313
